GO term: nucleic acid binding
Species: Candida dubliniensis CD36
Database: Gene Ontology annotations
Description: Binding to a nucleic acid.
Identifier: GO:0003676
Parent terms: is a binding
Child terms with annotated genes: transcription regulatory region nucleic acid binding (10); DNA binding (216); RNA binding (306); annealing activity (4)
Aspect: molecular function
Further genes annotated only to more specific terms: 444
Evidence codes: IEA electronic annotation

Genes annotated directly: enables, IEA (200):
AGO1, ALA1, CCE1, CD36_00030, CD36_00170, CD36_00720, CD36_01690, CD36_01700, CD36_02310, CD36_02700, CD36_03170, CD36_03790, CD36_03880, CD36_04540, CD36_04720, CD36_04960, CD36_06630, CD36_08170, CD36_08390, CD36_08560, CD36_09220, CD36_09580, CD36_10360, CD36_10580, CD36_10600,
CD36_11110, CD36_11150, CD36_11640, CD36_13030, CD36_13410, CD36_13420, CD36_15380, CD36_16120, CD36_17060, CD36_17360, CD36_17600, CD36_17660, CD36_18750, CD36_18760, CD36_19400, CD36_20110, CD36_20690, CD36_20710, CD36_21340, CD36_21470, CD36_21780, CD36_21790, CD36_23730, CD36_24560, CD36_26210,
CD36_26680, CD36_27380, CD36_27550, CD36_28360, CD36_28370, CD36_29600, CD36_32100, CD36_33320, CD36_33410, CD36_33720, CD36_33990, CD36_34000, CD36_34390, CD36_34780, CD36_34900, CD36_35296, CD36_40790, CD36_41560, CD36_42310, CD36_43250, CD36_43590, CD36_44220, CD36_44320, CD36_44570, CD36_46570,
CD36_46700, CD36_50060, CD36_50310, CD36_51120, CD36_51490, CD36_51780, CD36_51920, CD36_52710, CD36_54110, CD36_54120, CD36_54520, CD36_61130, CD36_62020, CD36_62600, CD36_62990, CD36_63610, CD36_63760, CD36_64430, CD36_64830, CD36_64890, CD36_70410, CD36_70430, CD36_70460, CD36_71790, CD36_71820,
CD36_73050, CD36_74020, CD36_80610, CD36_81480, CD36_81830, CD36_81890, CD36_82010, CD36_83250, CD36_83260, CD36_84180, CD36_84350, CD36_84550, CD36_85110, CD36_85120, CD36_85130, CD36_85270, CD36_85510, CD36_85810, CD36_85870, CD36_85920, CD36_86800, CD36_87030, CHR1, DBF4, DBP2,
DBP3, DBP5, DBP7, DBP8, DED1, DED81, DHH1, DPS1-1, DRS1, FAL1, FGR44, FPG1, GBP2, GIS2, HAS1, HCA4, KEM1, KRR1, KRS1, LHP1, MAK5, MSK1, MSS116, NAB3, NOP13,
NOP15, NOP4, NOP6, NOP8, NOT4, NPL3, NRP1, PBP2, PDC2, PIN4, POL1, POL2, POL3, POL94, POP2, PRP13, PRP22, PRP5, PRT1, PSP2, RAD3, RAD5, RAT1, REI1, REV3,
REX2, REX3, RFA1, RNH1, RNH35, RPA12, RPB7, RPC11, RPS18, RRP6, SBP1, SEN15, SEN2, SET1, SGS1, SKI2, SLR1, SPB4, SUB2, SUI2, TIF, TIF3, TIF35, TRY2, WHI3
